# transferase activity, transferring alkyl or aryl (other than methyl) groups

Organism: Candida dubliniensis CD36
Source: Gene Ontology annotations
Aspect: molecular function
Evidence codes: IEA electronic annotation

Catalysis of the transfer of an alkyl or aryl (but not methyl) group from one compound (donor) to another (acceptor).

Genes annotated directly: enables, IEA (9):
ERG20 CD36_35410 ERG9 MET15 ARO1 CD36_51890 CD36_84910 RER2 SRT1

Further genes annotated to more specific terms (14):
- BET2 (Rab geranylgeranyltransferase)
- BET4 (Rab geranylgeranyltransferase)
- CD36_20280 (2-(3-amino-3-carboxypropyl)histidine synthase)
- CD36_25670 (trans-hexaprenyltranstransferase)
- CD36_40550 (uncharacterized protein)
- CD36_40740 (uncharacterized protein)
- CD36_73880 (uncharacterized protein)
- CDC43 (protein geranylgeranyltransferase type I subunit)
- GTT11 (Gtt11p)
- GTT13 (Gtt13p)
- RAM1 (protein farnesyltransferase)
- RAM2 (bifunctional protein farnesyltransferase/protein geranylgeranyltransferase)
- RIB4 (lumazine synthase)
- URE2 (Ure2p)

Identifier: GO:0016765
Synonyms: transferase activity, transferring alkyl or aryl groups, other than methyl groups
Parent terms: is a transferase activity
Child terms with annotated genes: cysteine synthase activity (1); glutathione transferase activity (3); prenyltransferase activity (10); riboflavin synthase activity (1); 2-(3-amino-3-carboxypropyl)histidine synthase activity (3)
